Gene set: HDAC1-associated protein complex (human)
Species: Homo sapiens
Database: Enrichr library CORUM
Set type: subunits of a protein complex or assembly
Resource: http://mips.helmholtz-muenchen.de/genre/proj/corum/

Genes (9):
CHD3, HDAC1, KDM1A, MBD2, MBD3, MTA2, RBBP4, RBBP7, RCOR1
